Organism: Danio rerio
Source: ZFIN single-gene phenotypes, by affected structure or process
Aspect: biological process

Genes whose perturbation gives this phenotype (116):
- marcksa (myristoylated alanine-rich protein kinase C substrate a): (disrupted) WT + MO1-marcksa ZDB-PUB-110803-56
- fto (FTO alpha-ketoglutarate dependent dioxygenase): (disrupted) AB/TL + MO1-fto ZDB-PUB-140415-24
- atoh8 (atonal bHLH transcription factor 8): (disrupted) AB + MO1-atoh8 + MO5-tp53 ZDB-PUB-100614-28
- sema4aa (sema domain, immunoglobulin domain (Ig), transmembrane domain (TM) and short cytoplasmic domain, (semaphorin) 4Aa): (disrupted) WT + MO1-sema4aa ZDB-PUB-120909-6
- ranbp9 (RAN binding protein 9): (disrupted) WT + MO1-ranbp9 ZDB-PUB-170401-11
- pde6d (phosphodiesterase 6D, cGMP-specific, rod, delta): (arrested) WT + MO2-pde6d ZDB-PUB-131122-1
- nup107 (nucleoporin 107): (process quality) nup107<tsu068Gt/tsu068Gt> ZDB-PUB-140513-356
- kif3b (kinesin family member 3B): (disrupted) AB/TU + MO1-kif3b ZDB-PUB-090424-25
- mmp14a (matrix metallopeptidase 14a (membrane-inserted)): (disrupted) WT + MO4-mmp14a + MO5-tp53 ZDB-PUB-130125-14; (delayed) WT + MO4-mmp14a + MO5-tp53 ZDB-PUB-130125-14
- nphp4 (nephronophthisis 4): (disrupted) WT + MO1-nphp4 ZDB-PUB-110518-11
- poc1b (POC1 centriolar protein B): (disrupted) AB + MO3-poc1b ZDB-PUB-150719-2
- draxina (dorsal inhibitory axon guidance protein a): (disrupted) WT + MO1-draxina ZDB-PUB-120125-37
- cdh6 (cadherin 6): (delayed) WT + MO1-cdh6 ZDB-PUB-080602-8; (delayed) WT + MO3-cdh6 ZDB-PUB-080602-8
- ptch1 (patched 1): (disrupted) ptch1<tj222/tj222> (AB) ZDB-PUB-111027-21
- dnase1l1l (deoxyribonuclease I-like 1-like): (process quality) WT + MO1-dnase1l1l ZDB-PUB-140817-3
- lrp2a (low density lipoprotein receptor-related protein 2a): (disrupted) lrp2a<mw1/mw1> ZDB-PUB-110706-13
- cdh4 (cadherin 4, type 1, R-cadherin (retinal)): (disrupted) WT + MO2-cdh4 ZDB-PUB-050603-2; (disrupted) WT + MO1-cdh4 ZDB-PUB-050603-2
- rp2 (RP2 activator of ARL3 GTPase): (disrupted) AB + MO4-rp2 ZDB-PUB-110207-17
- rx1 (retinal homeobox gene 1): (disrupted) WT + MO2-rx1 + MO3-rx1 ZDB-PUB-090217-31; (delayed) WT + MO2-rx1 + MO3-rx1 ZDB-PUB-090217-31
- paics (phosphoribosylaminoimidazole carboxylase, phosphoribosylaminoimidazole succinocarboxamide synthetase): (disrupted) paics<hi2688Tg/hi2688Tg> ZDB-PUB-090706-19
- cldn3c (claudin 3c): (decreased process quality) WT + MO2-cldn3c ZDB-PUB-200901-9; (decreased process quality) WT + MO3-cldn3c ZDB-PUB-200901-9
- irx1a (iroquois homeobox 1a): (disrupted) sb28Tg + MO4-irx1a ZDB-PUB-101108-27; (disrupted) WT + MO1-irx1a ZDB-PUB-041022-7; (arrested) WT + MO3-irx1a ZDB-PUB-060210-6; 1 more
- cep290 (centrosomal protein 290): (disrupted) cep290<sa1383/sa1383> ZDB-PUB-220614-4; (disrupted) cep290<fb208/fb208> (AB/TU) ZDB-PUB-210623-4; (disrupted) AB/TU + MO7-cep290 ZDB-PUB-210623-4
- crb2a (crumbs cell polarity complex component 2a): (disrupted) crb2a<m320/m320> (AB) ZDB-PUB-970210-22; (disrupted) crb2a<rw267/rw267> ZDB-PUB-100408-18; (disrupted) crb2a<m98/m98> (AB) ZDB-PUB-970210-22; 2 more
- ryk (receptor like tyrosine kinase): (disrupted) knu3Tg + MO1-ryk ZDB-PUB-100730-13
- rbp4l (retinol binding protein 4, like): (disrupted) WT + MO1-rbp4l ZDB-PUB-090921-8; (disrupted) WT + MO2-rbp4l ZDB-PUB-090921-8
- pcsk7 (proprotein convertase subtilisin/kexin type 7): (disrupted) AB + MO1-pcsk7 ZDB-PUB-131202-1
- rab18b (RAB18B, member RAS oncogene family): (disrupted) WT + MO2-rab18b ZDB-PUB-110512-8
- glis2b (GLIS family zinc finger 2b): (process quality) WT + MO1-glis2b ZDB-PUB-131025-1
- armc9 (armadillo repeat containing 9): (process quality) WT + CRISPR3-armc9 + CRISPR4-armc9 ZDB-PUB-170621-14; (process quality) WT + CRISPR1-armc9 + CRISPR2-armc9 ZDB-PUB-170621-14
- doy: (disrupted) doy<mi234/mi234> ZDB-PUB-070427-17
- lamb1a (laminin subunit beta 1a): (disrupted) lamb1a<m189/m189> ZDB-PUB-080924-6
- rbm24a (RNA binding motif protein 24a): (disrupted) WT + MO6-rbm24a ZDB-PUB-190414-1
- toporsa (topoisomerase I binding, arginine/serine-rich a): (disrupted) WT + MO1-toporsa ZDB-PUB-101222-34
- dct (dopachrome tautomerase): (disrupted) WT + MO1-dct ZDB-PUB-201027-5
- cdh2 (cadherin 2, type 1, N-cadherin (neuronal)): (disrupted) cdh2<rw707/rw707> ZDB-PUB-100408-18; (disrupted) cdh2<m117/m117> (AB) ZDB-PUB-970210-22
- tdgf1 (teratocarcinoma-derived growth factor 1): (disrupted) tdgf1<m134/m134> (AB) ZDB-PUB-970210-22
- chm (CHM Rab escort protein): (disrupted) chm<ru848/ru848> ZDB-PUB-090106-39; (disrupted) chm<ru848/ru848> ZDB-PUB-160623-6; (disrupted) chm<ru848/ru848> ZDB-PUB-080924-6
- wnt5b (wingless-type MMTV integration site family, member 5b): (disrupted) knu3Tg + MO4-wnt5b ZDB-PUB-100730-13
- exoc5 (exocyst complex component 5): (disrupted) exoc5<sa23168/sa23168> ZDB-PUB-170722-5
- irx7 (iroquois homeobox 7): (disrupted) AB + MO1-irx7 ZDB-PUB-080902-21; (disrupted) AB + MO3-irx7 ZDB-PUB-120430-19
- abhd12 (abhydrolase domain containing 12, lysophospholipase): (disrupted) WT + MO3-abhd12 ZDB-PUB-161129-6
- alox12 (arachidonate 12-lipoxygenase): (disrupted) AB + MO1-alox12 ZDB-PUB-111207-10; (disrupted) AB + MO2-alox12 ZDB-PUB-111207-10
- cdk5 (cyclin dependent kinase 5): (disrupted) AB + MO1-cdk5 ZDB-PUB-080902-21
- gdf6a (growth differentiation factor 6a): (disrupted) gdf6a<s327/s327> ZDB-PUB-130124-9
- tbcd (tubulin folding cofactor D): (disrupted) WT + MO1-tbcd ZDB-PUB-161105-25
- slbp (stem-loop histone mRNA binding protein): (delayed) slbp<rw440/rw440> ZDB-PUB-140812-8
- ahctf1 (AT-hook containing transcription factor 1): (disrupted) ahctf1<ti262c/ti262c> ZDB-PUB-090406-2
- six6b (SIX homeobox 6b): (delayed) WT + MO2-six6b ZDB-PUB-131119-56
- mdka (midkine a): (delayed) WT + MO1-mdka ZDB-PUB-121120-19; (delayed) mdka<mi5001/mi5001> (AB) ZDB-PUB-191231-4
- dmbx1b (diencephalon/mesencephalon homeobox 1b): (disrupted) AB + MO1-dmbx1b ZDB-PUB-101004-35
- cenpw (centromere protein W): (disrupted) WT + MO2-cenpw ZDB-PUB-110816-18
- chd7 (chromodomain helicase DNA binding protein 7): (disrupted) AB + MO1-chd7 ZDB-PUB-120301-9
- sacs (sacsin molecular chaperone): (process quality) sacs<irc1/irc1> ZDB-PUB-250109-210
- stra6l (STRA6-like): (disrupted) stra6l<muz97/muz97> ZDB-PUB-171128-15; (decreased occurrence) stra6l<muz97/muz97> ZDB-PUB-180504-9; (disrupted) stra6l<sa10706/sa10706> ZDB-PUB-171128-15
- cyfip2 (cytoplasmic FMR1 interacting protein 2): (process quality) cyfip2<tr230b/tr230b>; zc7Tg ZDB-PUB-100614-35
- vars1 (valyl-tRNA synthetase 1): (delayed) vars1<lv101/lv101> ZDB-PUB-190214-3
- cdh11 (cadherin 11, type 2, OB-cadherin (osteoblast)): (disrupted) WT + MO2-cdh11 ZDB-PUB-120117-23; (disrupted) WT + MO1-cdh11 ZDB-PUB-120117-23; (disrupted) WT + MO3-cdh11 ZDB-PUB-120117-23
- prkci (protein kinase C, iota): (arrested) prkci<m129/m129> (AB) ZDB-PUB-970210-22
- dusp26 (dual specificity phosphatase 26): (disrupted) WT + MO1-dusp26 ZDB-PUB-170714-11
- bbs1 (Bardet-Biedl syndrome 1): (process quality) WT + MO2-bbs1 ZDB-PUB-131025-1
- dmbx1a (diencephalon/mesencephalon homeobox 1a): (disrupted) AB + MO1-dmbx1a ZDB-PUB-101004-35
- ipo13b (importin 13b): (disrupted) AB + MO1-ipo13b ZDB-PUB-180428-4
- ran (RAN, member RAS oncogene family): (arrested) AB + MO1-ran ZDB-PUB-160213-19
- dharma (dharma): (disrupted) dharma<m168/m168> (AB) ZDB-PUB-970210-22
- wars1 (tryptophanyl-tRNA synthetase 1): (disrupted) NHGRI-1 + CRISPR1-wars1 + CRISPR2-wars1 + CRISPR3-wars1 + CRISPR4-wars1 ZDB-PUB-220712-12
- sec13 (SEC13 homolog, nuclear pore and COPII coat complex component): (process quality) sec13<sq198/sq198> ZDB-PUB-140513-356; (disrupted) WT + MO2-sec13 ZDB-PUB-130408-14; (disrupted) WT + MO2-sec13 + MO4-tp53 ZDB-PUB-130408-14
- hdac1 (histone deacetylase 1): (disrupted) y1Tg + MO1-hdac1 ZDB-PUB-040920-6; (disrupted) hdac1<hi1618Tg/hi1618Tg> ZDB-PUB-040920-6
- cerkl (CERK like autophagy regulator): (disrupted) WT + MO1-cerkl ZDB-PUB-130610-81
- prpf31 (PRP31 pre-mRNA processing factor 31 homolog (yeast)): (disrupted) prpf31<hzu12/hzu12> ZDB-PUB-210123-13
- pax2a (paired box 2a): (disrupted) pax2a<tu29a/tu29a> ZDB-PUB-080924-6
- obscnb (obscurin, cytoskeletal calmodulin and titin-interacting RhoGEF b): (disrupted) WT + MO3-obscnb + MO4-obscnb ZDB-PUB-091204-19
- irx2a (iroquois homeobox 2a): (disrupted) WT + MO2-irx2a ZDB-PUB-101108-27
- top2a (DNA topoisomerase II alpha): (disrupted) top2a<ucd3/ucd3> (AB) ZDB-PUB-111129-29
- gart (phosphoribosylglycinamide formyltransferase): (disrupted) gart<hi3526bTg/hi3526bTg> ZDB-PUB-090706-19
- crim1 (cysteine rich transmembrane BMP regulator 1 (chordin-like)): (disrupted) WT + MO1-crim1 ZDB-PUB-190414-1
- dry: (delayed) dry<a64/a64> ZDB-PUB-070409-22
- mib1 (MIB E3 ubiquitin protein ligase 1): (arrested) mib1<hi904Tg/hi904Tg> (AB) ZDB-PUB-110629-14
- fzd8a (frizzled class receptor 8a): (delayed) fzd8a<sdu7/sdu7> ZDB-PUB-180609-9
- atp6ap2 (ATPase H+ transporting accessory protein 2): (disrupted) atp6ap2<p250/p250> (AB/TU) ZDB-PUB-120404-16
- epb41l5 (erythrocyte membrane protein band 4.1 like 5): (disrupted) epb41l5<rw310/rw310> ZDB-PUB-100408-18; (disrupted) epb41l5<rw170/rw170> ZDB-PUB-100408-18
- popdc1 (popeye domain cAMP effector 1): (decreased process quality) WT + MO1-popdc1 ZDB-PUB-140513-130
- prps1a (phosphoribosyl pyrophosphate synthetase 1A): (delayed) prps1a<la015591Tg/la015591Tg> ZDB-PUB-160720-9; (process quality) prps1a<la015591Tg/la015591Tg> ZDB-PUB-160720-9; (arrested) prps1a<la015591Tg/la015591Tg> ZDB-PUB-160720-9
- ptpra (protein tyrosine phosphatase receptor type A): (disrupted) WT + MO2-ptpra ZDB-PUB-020219-14
- prpf3 (PRP3 pre-mRNA processing factor 3 homolog (yeast)): (disrupted) prpf3<hi2791Tg/hi2791Tg> (TL) ZDB-PUB-080622-3
- dnmt3bb.2 (DNA methyltransferase 3 beta, tandem duplicate b.2): (disrupted) WT + MO1-dnmt3bb.2 ZDB-PUB-091215-18
- cactin (cactin): (disrupted) WT + MO1-cactin ZDB-PUB-100330-40
- dnmt3bb.1 (DNA methyltransferase 3 beta, tandem duplicate b.1): (process quality) dnmt3bb.1<y258/y258> ZDB-PUB-180530-34
- cdipt (CDP-diacylglycerol--inositol 3-phosphatidyltransferase (phosphatidylinositol synthase)): (disrupted) cdipt<nt9/+>; cdipt<hi559Tg/+> ZDB-PUB-110706-10; (disrupted) cdipt<hi559Tg/hi559Tg> ZDB-PUB-110706-10; (disrupted) cdipt<nt9/nt9> ZDB-PUB-110706-10
- fn1a (fibronectin 1a): (disrupted) fn1a<tl43c/tl43c> ZDB-PUB-121102-42
- dio3b (iodothyronine deiodinase 3b): (decreased process quality) WIK + MO1-dio3b ZDB-PUB-160124-2
- pard3ab (par-3 family cell polarity regulator alpha, b): (disrupted) AB + MO1-pard3ab ZDB-PUB-040325-1
- hmx1 (H6 family homeobox 1): (decreased process quality) WT + MO1-hmx1 ZDB-PUB-121019-32
- kars1 (lysyl-tRNA synthetase 1): (disrupted) kars1<omf1/omf1> (NHGRI-1) ZDB-PUB-210629-14; (disrupted) NHGRI-1 + CRISPR3-kars1 + CRISPR4-kars1 + CRISPR5-kars1 + CRISPR6-kars1 + CRISPR7-kars1 ZDB-PUB-210629-14
- tatdn1 (TatD DNase domain containing 1): (disrupted) AB + MO1-tatdn1 ZDB-PUB-121206-10
- pals1a (protein associated with LIN7 1, MAGUK p55 family member a): (disrupted) pals1a<rw161/rw161> ZDB-PUB-100408-18; (disrupted) pals1a<m227/m227> (AB) ZDB-PUB-970210-22; (disrupted) pals1a<m520/m520> (AB) ZDB-PUB-970210-22
- mcrs1 (microspherule protein 1): (disrupted) mcrs1<ck018/ck018> ZDB-PUB-160608-9
- adamts10 (ADAM metallopeptidase with thrombospondin type 1 motif, 10): (disrupted) rw0110bTg + MO1-adamts10 ZDB-PUB-220924-32
- dctn1a (dynactin subunit 1a): (disrupted) dctn1a<s309/s309>; rw021Tg (TL) ZDB-PUB-080924-4; (disrupted) dctn1a<s309/s309>; s356tTg (TL) ZDB-PUB-080924-4
- mab21l2 (mab-21-like 2): (process quality) mab21l2<u517/u517>; cu2Tg ZDB-PUB-201002-59
- reep6 (receptor accessory protein 6): (disrupted) EKW + MO2-reep6 ZDB-PUB-140513-225; (disrupted) EKW + MO1-reep6 ZDB-PUB-140513-225
- smarca4a (SWI/SNF related BAF chromatin remodeling complex subunit ATPase 4a): (disrupted) smarca4a<a8/a8> (AB) ZDB-PUB-000505-15; (arrested) smarca4a<a8/a8> (AB) ZDB-PUB-030527-14; (disrupted) smarca4a<a50/a50> (AB) ZDB-PUB-000505-15; 3 more
- hspa8 (heat shock protein 8): (process quality) hspa8<hi138Tg/hi138Tg> ZDB-PUB-221229-3
- bbs9 (Bardet-Biedl syndrome 9): (disrupted) WT + MO2-bbs9 ZDB-PUB-120409-16
- rpgrb (retinitis pigmentosa GTPase regulator b): (disrupted) AB + MO2-rpgrb ZDB-PUB-091215-31
- hist2h3ca1 (histone 2, H3ca1): (delayed) ia16Tg + MO1-hist2h3ca1 ZDB-PUB-190418-11; (delayed) ia50Tg + MO1-hist2h3ca1 ZDB-PUB-190418-11
- crkl (CRK like proto-oncogene, adaptor protein): (process quality) crkl<uvm2/uvm2> ZDB-PUB-210717-9
- id2a (inhibitor of DNA binding 2a): (disrupted) WT + MO1-id2a ZDB-PUB-101018-26
- dnmt1 (DNA methyltransferase 1): (disrupted) WT + MO4-dnmt1 ZDB-PUB-091215-18
- agrn (agrin): (disrupted) AB + MO2-agrn ZDB-PUB-110214-29
- llgl1 (LLGL scribble cell polarity complex component 1): (delayed) WT + MO1-llgl1 + MO4-tp53 ZDB-PUB-120702-2
- ocrl (OCRL inositol polyphosphate-5-phosphatase): (process quality) AB/TU + MO4-ocrl ZDB-PUB-120503-10; (process quality) AB/TU + MO2-ocrl ZDB-PUB-120503-10
- iqce (IQ motif containing E): (disrupted) AB + MO1-iqce ZDB-PUB-190925-14
- arl6ip1 (ARL6 interacting reticulophagy regulator 1): (disrupted) AB + MO1-arl6ip1 ZDB-PUB-090105-14
- crk (CRK proto-oncogene, adaptor protein): (process quality) crk<uvm1/uvm1> ZDB-PUB-210717-9
- smarca5 (SNF2 related chromatin remodeling ATPase 5): (arrested) smarca5<hi550Tg/hi550Tg> ZDB-PUB-030527-14

Phenotype: retina layer formation
The process in which the vertebrate retina is organized into three laminae: the outer nuclear layer (ONL), which contains photoreceptor nuclei; the inner nuclear layer (INL), which contains amacrine, bipolar and horizontal cells; and the retinal ganglion cell (RGC) layer. Between the inner and outer nuclear layers, the outer plexiform layer (OPL) contains connections between the photoreceptors and bipolar and horizontal cells. The inner plexiform layer (IPL) is positioned between the INL and the ganglion cell layer and contains the dendrites of RGCs and processes of bipolar and amacrine cells. Spanning all layers of the retina are the radially oriented Mueller glia.
Identifier: GO:0010842
Synonyms: retinal lamination; retinal layer formation
Parent terms: is a anatomical structure formation involved in morphogenesis; part of neural retina development; part of retina morphogenesis in camera-type eye
